# lactate catabolic process (GO:1903457)

Organism: Homo sapiens
Source: miEAA, GO Annotations indirect mature

microRNAs (90):
- hsa-miR-106a-5p
- hsa-miR-106b-5p
- hsa-miR-1261
- hsa-miR-150-5p
- hsa-miR-17-5p
- hsa-miR-186-3p
- hsa-miR-186-5p
- hsa-miR-20a-5p
- hsa-miR-20b-5p
- hsa-miR-224-3p
- hsa-miR-302a-3p
- hsa-miR-302b-3p
- hsa-miR-302c-3p
- hsa-miR-302d-3p
- hsa-miR-302e
- hsa-miR-3133
- hsa-miR-3147
- hsa-miR-3153
- hsa-miR-3190-3p
- hsa-miR-3622b-5p
- hsa-miR-3688-5p
- hsa-miR-372-3p
- hsa-miR-373-3p
- hsa-miR-3938
- hsa-miR-425-5p
- hsa-miR-4289
- hsa-miR-4302
- hsa-miR-4425
- hsa-miR-4436a
- hsa-miR-450a-1-3p
- hsa-miR-454-5p
- hsa-miR-4668-5p
- hsa-miR-4694-3p
- hsa-miR-4694-5p
- hsa-miR-4700-3p
- hsa-miR-4707-3p
- hsa-miR-4707-5p
- hsa-miR-4731-3p
- hsa-miR-4731-5p
- hsa-miR-4752
- hsa-miR-4794
- hsa-miR-4801
- hsa-miR-5000-3p
- hsa-miR-506-5p
- hsa-miR-5089-5p
- hsa-miR-512-3p
- hsa-miR-519d-3p
- hsa-miR-520a-3p
- hsa-miR-520b-3p
- hsa-miR-520c-3p
- hsa-miR-520d-3p
- hsa-miR-520e-3p
- hsa-miR-520g-3p
- hsa-miR-520h
- hsa-miR-522-3p
- hsa-miR-526b-3p
- hsa-miR-541-5p
- hsa-miR-548a-3p
- hsa-miR-548ar-3p
- hsa-miR-548az-3p
- hsa-miR-548e-3p
- hsa-miR-548f-3p
- hsa-miR-548u
- hsa-miR-5584-5p
- hsa-miR-5589-5p
- hsa-miR-6069
- hsa-miR-6077
- hsa-miR-619-5p
- hsa-miR-644a
- hsa-miR-6504-3p
- hsa-miR-6506-5p
- hsa-miR-6512-5p
- hsa-miR-664a-5p
- hsa-miR-670-3p
- hsa-miR-6733-5p
- hsa-miR-6739-5p
- hsa-miR-6750-5p
- hsa-miR-6778-3p
- hsa-miR-6822-5p
- hsa-miR-6833-5p
- hsa-miR-6883-3p
- hsa-miR-7-5p
- hsa-miR-7108-3p
- hsa-miR-7151-3p
- hsa-miR-7161-5p
- hsa-miR-8087
- hsa-miR-891a-3p
- hsa-miR-892b
- hsa-miR-93-5p
- hsa-miR-9500
